Organism: Homo sapiens
Source: miEAA, GO Annotations indirect mature

microRNAs (47):
hsa-miR-1-3p hsa-miR-124-3p hsa-miR-1268a hsa-miR-1268b hsa-miR-142-3p hsa-miR-150-5p hsa-miR-155-5p hsa-miR-17-3p hsa-miR-186-5p hsa-miR-193b-3p hsa-miR-1976 hsa-miR-203a-3p hsa-miR-214-5p hsa-miR-218-5p hsa-miR-222-3p hsa-miR-24-3p hsa-miR-30a-5p hsa-miR-30c-5p hsa-miR-335-5p hsa-miR-34a-5p hsa-miR-3652 hsa-miR-371b-5p hsa-miR-375-3p hsa-miR-4284 hsa-miR-4430
hsa-miR-4486 hsa-miR-4505 hsa-miR-4722-3p hsa-miR-505-3p hsa-miR-5193 hsa-miR-5196-3p hsa-miR-5787 hsa-miR-585-3p hsa-miR-615-3p hsa-miR-647 hsa-miR-6514-3p hsa-miR-660-3p hsa-miR-6727-3p hsa-miR-6747-3p hsa-miR-6811-3p hsa-miR-6821-5p hsa-miR-6828-5p hsa-miR-6842-3p hsa-miR-6847-3p hsa-miR-744-5p hsa-miR-7977 hsa-miR-92a-3p

microRNA set: desmosome assembly (GO:0002159)
